Organism: Homo sapiens
Source: Enrichr library DisGeNET
Set type: genes associated with a disease
Resource: https://www.disgenet.org

Genes (13):
- APOE (apolipoprotein E)
- C9orf72 (C9orf72-SMCR8 complex subunit)
- CHMP2B (charged multivesicular body protein 2B)
- GRN (granulin precursor)
- IGFALS (insulin like growth factor binding protein acid labile subunit)
- MAPT (microtubule associated protein tau)
- PCBP2 (poly(rC) binding protein 2)
- PSEN1 (presenilin 1)
- SOD1 (superoxide dismutase 1)
- TARDBP (TAR DNA binding protein)
- TMEM106B (transmembrane protein 106B)
- TREM2 (triggering receptor expressed on myeloid cells 2)
- VCP (valosin containing protein)

Gene list: Semantic Dementia
